Disease: lacrimoauriculodentodigital syndrome 1
Species: Rattus norvegicus
Database: Alliance of Genome Resources disease annotations
Description: A syndrome that has material basis in heterozygous mutation in the tyrosine kinase domain of the FGFR2 gene on chromosome 10q26 and that is characterized by autosomal dominant inheritance of abnormalities affecting the lacrimal and salivary glands and ducts, ears, teeth and fingers and toes.
Identifier: DOID:0050331
Synonyms: Lacrimo-auriculo-dento-digital syndrome 1; LADD1; LADD Syndrome 1
Parent terms: is a autosomal dominant disease; is a LADD syndrome
Evidence codes: IEA electronic annotation

Associated genes (2):
- Fgf10 (fibroblast growth factor 10): implicated via orthology, IEA based on Fgf10 (Mmu)
- Fgfr2 (fibroblast growth factor receptor 2): implicated via orthology, IEA based on FGFR2 (Hsa)
